Organism: Mus musculus
Source: miEAA, NPInter mature

microRNAs (1):
- mmu-miR-219a-5p

microRNA set: Fads2
